Factor: RTG3 (Rtg3p)
Species: Saccharomyces cerevisiae
Database: ChIP-Atlas target genes
Method: ChIP-seq peaks within 1 kb of the transcription start site, averaged over public experiments; at most 1,000 genes are listed

Genes ranked by mean peak score (174):
YLR162W, YLR161W, YLR159W, YLR156W, RRT15, YER138W-A, YLR159C-A, YLR157C-C, YLR156C-A, YLR154C-H, YML054C-A, YOR192C-B, YDR034C-D, YDR034C-C, MET17, YIL060W, SNP1, YOL103W-A, YLR256W-A, YGR038C-A, YPR137C-A, YAR010C, DCD1, CRP1, YPR158C-C,
YPL257W-A, YML040W, YLR227W-A, YLR157C-A, YJR026W, YER137C-A, YDR365W-A, YDR261C-C, YMR247W-A, RKR1, YOR192C-C, YGR027W-A, YPL257W-B, YOL103W-B, YML039W, YLR157C-B, YJR027W, YER138C, YDR261C-D, HIT1, GLC7, ECM11, DLD3, SPO24, RHB1,
SDH9, YDR210W-B, YGR161W-B, YFL002W-A, YCL019W, YLR410W-B, YLR410W-A, YGR161W-A, YFL002W-B, YCL020W, HRI1, MRS3, YDR210W-A, YDR261W-A, SPG4, YOR192C-A, YCL021W-A, CPP2, PEX27, CRM1, YDR261W-B, LEU2, IMD2, MSH4, CIT2,
YPR203W, YHR218W, YHL049C, YFL065C, YBL111C, CTR3, YER189W, YLR464W, YEL076C-A, YEL076C, YEL075C, YNL054W-A, YJR028W, YPR202W, YFL064C, FLC2, ACS1, YPR158W-A, YOR142W-A, YMR051C, YML045W-A, YGR161C-C, YER159C-A, YDR316W-A, YDR098C-A,
YBR012W-A, ACO2, ACO1, YNL054W-B, CIT1, YRF1-4, YKR041W, YLR462W, YJL225C, YIL177C, POR1, YML133C, YLL066C, YPR137C-B, YAT1, YMR050C, YER160C, GDH1, YGR038C-B, YDR098C-B, PMU1, PGM2, PGM1, YIL082W-A, YGR109W-B,
YGR109W-A, CAB2, YNL284C-B, YNL284C-A, UIP3, YOR316C-A, FAA1, YAP1801, SOL3, MPC2, YLL067C, YLR035C-A, MDV1, GCD6, TIM10, SNU56, AMD2, YRF1-8, YRF1-7, YRF1-6, YRF1-5, YRF1-3, YRF1-2, YRF1-1, YDR365W-B,
YDR262W, VPS71, CLB6, RPS3, YHL050C, ADY2, YFL068W, YER190C-B, YPR158C-D, YHR214C-C, YHR214C-B, YPR158W-B, YOR142W-B, YGR161C-D, YBR012W-B, YLR227W-B, YFL067W, YJR029W, YGR027W-B, YML045W, YDR316W-B, YAR009C, PRM8, ERV14
